Transcription factor: LCORL (ligand dependent nuclear receptor corepressor like)
Species: Homo sapiens
Database: ChEA3 tissue library, cervix
Content: genes co-expressed with the factor in samples of this tissue

Co-expressed genes (299):
RP11-159D12.5, RP11-1023L17.1, TTC21B, PUS7L, ANKRD20A8P, CH17-64J14.4, RP11-33B1.1, BMS1P22, ANKRD20A3P, RIC1, MKLN1, TMEM161B, CFAP44, PAXBP1, STX17, ANKRD26, CASP8AP2, MCM9, PHIP, RNF217, PFN1P2, BRWD1, ANKRD36, DYRK2, ALG10,
DMXL1, BP-21264C1.1, PEX1, ERCC6L2, ANKRD18B, BMS1P1, ZNF101P2, CIBAR1, KLHL42, WRN, TAOK1, SLC35A3, SMG1P6, PTPN4, DUXAP9, NSD3, RBM5, MRE11, HNRNPA1P68, GUSBP2, PRTG, DMXL2, BICD1, SBF2, TIMM23B,
AC092881.1, THOC2, ZNF280D, CCDC39, USP34, TAS2R20, ANKRD36C, SNX13, FAR2P2, ZNF451, BIRC6, RP11-317B17.4, USP3, RGPD8, ZNF248, CECR7, GARNL3, RAB11FIP2, PANK3, RP11-474D14.2, PTEN, ULK4, SMCHD1, ZNF417, RBM12B,
ARHGAP42, ALG10B, ZNF564, RP11-504P24.3, ZNF678, RP11-950K24.2, TAS2R64P, RP11-241F15.1, DDHD1, ARK2N, TTBK2, BMS1P4, ZNF529, PRP4K, DOP1A, VPS13A, BX004987.1, ZBED5, PTAR1, ETNK1, UBN2, INO80D, ATM, CHD9, DGKE,
TTN, PARGP1, LTN1, RP11-726G1.1, ZNF780B, BDP1, ERCC8, VWDE, ZNF555, CCDC171, ZC3H11A, CEP295, GAN, HNRNPA1P5, LMBR1, AHI1, OVOS2P, BP-2189O9.2, USP45, NBPF11, SEC22B, CTD-2026D20.3, ZGRF1, RP11-419C5.2, RP11-113D6.10,
WDR11, SMG1P7, SREK1, METTL15, AGAP4, CEP290, RP3-472M2.2, SRGAP2C, FAM76B, PRPF39, HNRNPU, RP11-568G11.4, LRRC37BP1, ZNF37A, RP5-849H19.2, RP3-449O17.1, DNAJC27, LCOR, RPL23AP64, NBPF15, TARBP1, RP5-1021I20.4, SMG1P5, LRRC37B, TAF1D,
AMY2B, RGPD6, TAS2R15P, ANKRD18EP, ZNF644, ZNF805, ZNF75D, U2SURP, HECTD2, ZNF81, SLITRK5, FANCB, LRIG2, SHPRH, RNF103, NKTR, HMBOX1, NR2C1, IQCH, RP11-496H1.1, HAPSTR1, PDE4D, CCSAP, CBR4, ANKRD36B,
RP11-1070B7.3, RP11-192M23.1, RP11-453N18.1, EPB41L5, CCDC144BP, BPHL, ZNF322, HERC2P4, AC069063.2, REV1, ZBED6, ZNF780A, SLC25A36, ZNF449, PHF3, TTC14, RICTOR, PTBP2, KRAS, ZMYM2, CCT6A3P, IFT70A, THOC1, HSPA12A, SHLD2,
RPL23AP55, ZNF680, MON2, KRIT1, DMTF1, ZNF714, HYCC2, CTD-2560C21.1, TAS2R50, KLRA1P, TRPM7, POLR1HASP, BMS1P2, DNA2, ATAD2B, SLC22A25, AC024560.3, AGAP5, POLK, NPHP3-ACAD11, PTCD3, RP11-98J23.2, SMAD5, RMP64, TAS2R43,
CEP152, GPATCH2L, SLC4A7, SPOPL, UBR5, CTD-2311M21.2, ITPRIPL2, POTEF, CEP57, RNPC3, BCLAF3, CREBZF, CCDC148, RP11-124L9.6, SENP6, RBM25, RP11-384B12.3, UBE3A, CCDC150P1, RP11-737O24.3, ETAA1, USP47, ZNF841, PARG, ATP6AP1L,
CEP350, LRRC37A17P, ZNF623, PRPF40A, CTC-527H23.1, FAM231D, SUGT1, SAMD8, GUCY1A2, SLC5A3, B4GALNT2, RP11-145E5.5, DENND11, SLC25A51, YTHDC2, USP33, RP11-673D15.8, UTS2B, ZNF518A, L3HYPDH, KCNIP4, VPS54, GAPDHP42, TUT4, ATR,
TMEM260, ZC3H12B, RP11-384B12.2, MPHOSPH9, SMARCE1P1, UBE2L2, DHX57, ZNF148, GTF2IP7, RNF169, TAS2R31, ZNF19, XPO4, NBPF26, KIF27, TMEM65, ZBTB37, GK5, METTL17, ZC3H6, ARID2, PZP2P, FRA10AC1, RLIM
